# tRNA pseudouridine(31) synthase activity

Organism: Macaca mulatta
Source: Gene Ontology annotations
Aspect: molecular function
Evidence codes: IEA electronic annotation

Catalysis of the reaction: uridine(31) in tRNA = pseudouridine(31) in tRNA.

Genes annotated directly (1):
- RPUSD2 (RNA pseudouridine synthase domain containing 2): enables, IEA

Identifier: GO:0160152
Parent terms: is a tRNA pseudouridine synthase activity
